# GO0060158 phospholipase c activating dopamine receptor signaling pathway

Organism: Mus musculus
Source: miEAA, miRWalk GO mature

microRNAs (10):
mmu-miR-124-3p, mmu-miR-136-5p, mmu-miR-15a-5p, mmu-miR-181a-5p, mmu-miR-190a-5p, mmu-miR-19b-3p, mmu-miR-24-3p, mmu-miR-26a-5p, mmu-miR-301b-3p, mmu-miR-324-3p
